Organism: Canis lupus familiaris
Source: miRDB v6.0
Method: targets predicted by MirTarget, scored from 50 to 100; a score above 80 is most likely real

Predicted targets, score 80 to 90 (23):
- MTCL2 (microtubule crosslinking factor 2)
- DUSP5 (dual specificity phosphatase 5)
- LZTS1 (leucine zipper tumor suppressor 1)
- RRS1 (ribosome biogenesis regulator 1 homolog)
- STEAP4 (STEAP4 metalloreductase)
- GABARAPL2 (GABA type A receptor associated protein like 2)
- ZNF8 (zinc finger protein 8)
- VASH1 (vasohibin 1)
- WSCD2 (WSC domain containing 2)
- RNF185 (ring finger protein 185)
- TJAP1 (tight junction associated protein 1)
- CXCR5 (C-X-C motif chemokine receptor 5)
- THSD7B (thrombospondin type 1 domain containing 7B)
- STARD8 (StAR related lipid transfer domain containing 8)
- NAALADL2 (N-acetylated alpha-linked acidic dipeptidase like 2)
- SLC36A1 (solute carrier family 36 member 1)
- ELN (elastin)
- TMCC3 (transmembrane and coiled-coil domain family 3)
- ZBTB2 (zinc finger and BTB domain containing 2)
- SPECC1 (sperm antigen with calponin homology and coiled-coil domains 1)
- CIP2A (cellular inhibitor of PP2A)
- MAFK (MAF bZIP transcription factor K)
- RXRB (retinoid X receptor beta)

Predicted targets, score 90 to 100 (5):
- RIMS3 (regulating synaptic membrane exocytosis 3)
- ZNF652 (zinc finger protein 652)
- NRP2 (neuropilin 2)
- CPSF2 (cleavage and polyadenylation specific factor 2)
- TCF23 (transcription factor 23)

Transcript models since retired from RefSeq, score 80 or more (38):
- XM_003432835
- XM_005615513
- XM_005615667
- XM_005622079
- XM_005624950
- XM_005625375
- XM_005625380
- XM_005628873
- XM_005629230
- XM_005636278
- XM_005636352
- XM_005639934
- XM_005639937
- XM_005639938
- XM_005641435
- XM_005641438
- XM_014106957
- XM_014107589
- XM_014107866
- XM_014107942
- XM_014110218
- XM_014110219
- XM_014110220
- XM_014111007
- XM_014111008
- XM_014111370
- XM_014114172
- XM_014114173
- XM_014114650
- XM_014114652
- XM_014114653
- XM_014114654
- XM_014118466
- XM_014119510
- XM_014119513
- XM_014122205
- XM_014122353
- XM_849111

microRNA: cfa-miR-331
